GERM CELL
Homo sapiens, Enrichr library TISSUES Curated 2025

Set type: genes or proteins expressed in a tissue or cell type
Resource: https://tissues.jensenlab.org/Search

Genes (20):
AKAP3, AKAP4, ATP1B1, CCIN, CD46, COL28A1, DEFB123, DNAI1, ESX1, EXO1, HOXD1, IZUMO4, ODF1, OR7A10, OR7A5, PRM2, SPACA3, SPATA6, WARS1, XPA
